# notochord formation

Organism: Homo sapiens
Source: Gene Ontology annotations
Aspect: biological process
Evidence codes: IEA electronic annotation; ISS sequence or structural similarity

The formation of the notochord from the chordamesoderm. The notochord is composed of large cells packed within a firm connective tissue sheath and is found in all chordates at the ventral surface of the neural tube. In vertebrates, the notochord contributes to the vertebral column.

Genes annotated directly (1):
- CRB2 (crumbs cell polarity complex component 2): involved in, ISS; IEA

Identifier: GO:0014028
Parent terms: is a anatomical structure formation involved in morphogenesis; part of nervous system development; part of notochord morphogenesis
